Therapeutic Target Database, successful target

Drugs by highest clinical status
Approved: Alpelisib (modulator); BAY 80-6946 (inhibitor)
Phase 3: GDC-0032 (modulator); Buparlisib (inhibitor)
Phase 2: LY3023414 (modulator)
Phase 1/2: MLN1117 (inhibitor); PA-799
Phase 1: BLY719 (inhibitor); LY3849524; HHCYH33; PWT-33597 (modulator)
Investigative: ETP-46321

Function: Phosphoinositide-3-kinase (PI3K) that phosphorylates PtdIns (Phosphatidylinositol), PtdIns4P (Phosphatidylinositol 4-phosphate) and PtdIns(4,5)P2 (Phosphatidylinositol 4,5-bisphosphate) to generate phosphatidylinositol 3,4,5-trisphosphate (PIP3). PIP3 plays a key role by recruiting PH domain-containing proteins to the membrane, including AKT1 and PDPK1, activating signaling cascades involved in cell growth, survival, proliferation, motility and morphology. Participates in cellular signaling in response to various growth factors. Involved in the activation of AKT1 upon stimulation by receptor tyrosine kinases ligands such as EGF, insulin, IGF1, VEGFA and PDGF. Involved in signaling via insulin-receptor substrate (IRS) proteins. Essential in endothelial cell migration during vascular development through VEGFA signaling, possibly by regulating RhoA activity. Required for lymphatic vasculature development, possibly by binding to RAS and by activation by EGF and FGF2, but not by PDGF. Regulates invadopodia formation through the PDPK1-AKT1 pathway. Participates in cardiomyogenesis in embryonic stem cells through a AKT1 pathway. Participates in vasculogenesis in embryonic stem cells through PDK1 and protein kinase C pathway. Also has serine-protein kinase activity: phosphorylates PIK3R1 (p85alpha regulatory subunit), EIF4EBP1 and HRAS. Plays a role in the positive regulation of phagocytosis and pinocytosis.
EC number: EC 2.7.1.153
Class: Kinase
Synonyms: p110alpha; Serine/threonine protein kinase PIK3CA; PtdIns3kinase subunit p110alpha; PtdIns3kinase subunit alpha; PtdIns-3-kinase subunit p110-alpha; PtdIns-3-kinase subunit alpha; Phosphoinositide3kinase catalytic alpha polypeptide; Phosphoinositide-3-kinase catalytic alpha polypeptide; Phosphatidylinositol 4,5bisphosphate 3kinase catalytic subunit alpha isoform; Phosphatidylinositol 4,5bisphosphate 3kinase 110 kDa catalytic subunit alpha; Phosphatidylinositol 4,5-bisphosphate 3-kinase catalytic subunit alpha isoform; Phosphatidylinositol 4,5-bisphosphate 3-kinase 110 kDa catalytic subunit alpha; PI3kinase subunit alpha; PI3Kalpha; PI3K-alpha; PI3-kinase subunit alpha
Gene: PIK3CA
Target: PI3-kinase alpha (PIK3CA)
